Gene set: CBC412 (AHCTF1)
Species: Homo sapiens
Database: Harmonizome dataset NURSA Protein Complexes
Set type: protein complex
Association: protein-protein complex associations by identification of protein in complex recovered using IP-MS
Measurement: protein complex by immuno-precipitation followed by mass spectrometry

Genes (223):
ABTB2, ACTG2, ACTL6A, AHCTF1, ALYREF, ANGPT2, ARHGAP18, ARHGEF12, ATR, B3GLCT, BCAS2, BLM, C4B, CAPRIN1, CBLL1, CCAR2, CCT4, CDC5L, CDK11B, CEP170, COIL, CRNKL1, DCD, DDX17, DDX21,
DDX23, DDX39A, DDX3Y, DDX41, DDX46, DDX47, DDX5, DDX52, DHX15, DHX38, DHX9, DKC1, DSP, EEF1A2, EEF1B2, EFTUD2, EIF2S3, EIF5B, ELOA, ERCC3, EWSR1, EXOSC10, EXOSC6, EXOSC8, EXOSC9,
FHL3, FUS, GJA10, GNL1, GTF2H2, GTF2I, GTF3C4, H1-10, H4C1, HCFC1, HDAC3, HEATR1, HMBOX1, HNRNPA1, HNRNPA2B1, HNRNPA3, HNRNPAB, HNRNPK, HNRNPM, HNRNPR, HNRNPU, HSP90AA1, HSP90AB1, HSPA1B, HSPA1L,
HSPA2, HSPA5, HSPA6, HSPA8, HSPG2, HTRA2, IQGAP1, KANK2, KIF13A, KIF2A, KIF2C, KIFC3, KLHL7, KPNB1, MAD1L1, MATR3, MAU2, MDC1, MKI67, MVP, MYG1, MYL12A, NAT10, NBN, NDRG1,
NEK1, NIPBL, NOL11, NOLC1, NONO, NOP2, NPM1, NUCLEOLIN, NUMA1, NUP107, NUP133, NUP160, NUP37, NUP98, OR52R1, PACSIN3, PARP1, PCBP1, PCBP2, PCBP3, PIH1D2, PLRG1, POLA1, POLA2, POLD2,
POLDIP3, POLR1A, POLR1B, POLR2E, PRC1, PRDX6, PRKDC, PRPF19, PRPF3, PRPF40A, PRPF6, PRPF8, PSMD13, RACGAP1, RAD18, RAD50, RANGAP1, RBM15, RBM27, RBM39, RBMX, RFC2, RFC3, RFC4, RGMA,
RNF20, RNF40, RPL10A, RPL11, RPL13, RPL17, RPL22, RPL23A, RPL27, RPL7, RPL8, RPLP2, RPS13, RPS18, RPS24, RPS3, RPS8, RUVBL1, SAMD9, SART1, SEPTIN10, SEPTIN2, SEPTIN9, SFPQ, SLTM,
SMC1A, SMC3, SMG1, SNRNP200, SNRPN, SNU13, SNW1, SPACA7, SRP14, SSRP1, SYNCRIP, TAF10, TAF6, TANC2, TARDBP, TCOF1, TCP1, TET1, TMPO, TOP1, TOP2A, TOP2B, TOP3A, TPP2, TPX2,
TRIM21, TRPM8, TUBA3E, TUBB, TUBB2A, TUBB4B, TUBB6, U2AF1, UBA52, UBTF, USP25, USP39, WAC, WDR62, WNK1, WNK4, XAB2, XRCC5, ZBTB39, ZC3H11A, ZC3H18, ZNF420, ZNF638
